Organism: Homo sapiens
Source: Enrichr library DisGeNET
Set type: genes associated with a disease
Resource: https://www.disgenet.org

Genes (43):
ATF3, CASP4, CD274, CLEC5A, CSF2, DDX3X, DDX42, EDEM1, EPHB2, ERN1, ERVK-20, ERVK-6, ERVW-1, GLS, HSPA4, HSPA5, IFNA1, IFNA13, IL1B, IL6, IVNS1ABP, LAMC2, MAPK1, MIR15B, MIR19B1,
MYOM2, NLRP3, NPM1, PAK4, PLAAT4, PTPN11, RAF1, RIGI, RNF125, ROBO3, RSAD2, SEL1L, SOCS6, SOCS7, STING1, TAT, TLR7, TNF

Gene list: Japanese Encephalitis
